Organism: Homo sapiens
Source: miEAA, GO Annotations indirect mature

microRNAs (1):
- hsa-miR-149-5p

microRNA set: barbed-end actin filament uncapping (GO:0051638)
